Organism: Mus musculus
Source: Gene Ontology annotations
Aspect: molecular function
Evidence codes: IEA electronic annotation; ISO sequence orthology; ISS sequence or structural similarity

Genes annotated directly (3):
- Kat8 (K(lysine) acetyltransferase 8): enables, ISS; IEA; ISO
- Ep300 (E1A binding protein p300): enables, ISS; IEA; ISO
- Kat2a (K(lysine) acetyltransferase 2A): enables, IEA

GO term: protein propionyltransferase activity
Catalysis of the reaction: propionyl-CoA + lysine in peptide = CoA + N-propionyl-lysine-peptide.
Identifier: GO:0061920
Parent terms: is a acyltransferase activity, transferring groups other than amino-acyl groups
